Organism: Drosophila melanogaster
Source: Alliance of Genome Resources curated wild-type expression

Genes expressed here (2):
- ham (hamlet): (embryonic stage 12, RNA in situ) PMID:12193790; (embryonic stage 15, RNA in situ) PMID:12193790; 10 more
- nub (nubbin): (embryonic stage 12, RNA in situ) PMID:1685891; (embryonic stage 13, RNA in situ) PMID:1685891

Further genes annotated to more specific terms (1):
pdm2

Structure: embryonic thoracic dorsal sensory organ precursor cluster
Any embryonic dorsal sensory organ precursor cluster (FBbt:00059182) that is part of some thoracic segment (FBbt:00000016).
Identifier: FBbt:00001140
Parent terms: is a embryonic dorsal sensory organ precursor cluster; part of embryonic thoracic segment; part of embryonic nervous system of thorax
Child terms with annotated genes: dorsal thoracic bipolar dendrite neuron precursor cell (2)
